# HYDROXYHALOPERIDOL

Organism: Homo sapiens
Source: Probes & Drugs

Targets (6):
- DRD2 (dopamine receptor D2): biochemical pActivity 6.62; cellular pActivity 7.04
- AMPC: biochemical pActivity 7.4
- SIGMAR1 (sigma receptor chaperone 1): biochemical pActivity 7.84
- LMNA (lamin A/C): biochemical pActivity 4.8
- DRD3 (dopamine receptor D3): biochemical pActivity 5.98
- TMEM97 (transmembrane protein 97): biochemical pActivity 8.62
